Organism: Homo sapiens
Source: Orphanet rare diseases and associated genes

Associated genes (3):
- CREB3L2 (cAMP responsive element binding protein 3 like 2): part of a fusion gene
- FUS (FUS DNA/RNA binding protein): part of a fusion gene
- CREB3L1 (cAMP responsive element binding protein 3 like 1): part of a fusion gene

Disease: Myxofibrosarcoma
A rare soft tissue sarcoma characterized by a malignant, fibroblastic lesion with variably myxoid stroma, pleomorphism, and a distinctively curvilinear vascular pattern. The majority of tumors arise in the limbs including the limb girdles, more often in dermal/subcutaneous tissues than in the underlying fascia and skeletal muscle, and usually present as a slowly growing, painless mass. Depth of the lesion and tumor grade do not influence the high rate of local recurrence, while the percentage of metastasis and tumor-associated mortality are much higher in deep-seated and high-grade neoplasms.
Identifier: ORPHA:79105
Parent terms: is a Muscular tumor; is a Soft tissue sarcoma
